Organism: Mus musculus
Source: Gene Ontology annotations
Aspect: cellular component
Evidence codes: IEA electronic annotation; ISO sequence orthology; ISS sequence or structural similarity

Genes annotated directly (3):
- Rfc1 (replication factor C (activator 1) 1): part of, ISS; ISO
- Atad5 (ATPase family, AAA domain containing 5): part of, ISS; IEA; ISO
- Rfc4 (replication factor C (activator 1) 4): part of, ISS; IEA; ISO

GO term: Elg1 RFC-like complex
A pentameric replication factor C (RLC) complex, which unloads the DNA polymerase processivity factor proliferating cell nuclear antigen (PCNA) from chromatin and has roles in telomere length regulation and other aspects of genome stability. In Saccharomyces the subunits are known as Elg1p, Rfc2p, Rfc3p, Rfc4p, and Rfc5p.
Identifier: GO:0031391
Synonyms: Elg1-RFC; Elg1-RLC; RFC (Elg1)
Parent terms: is a catalytic complex; part of chromosome
